Relations of Homo sapiens WDR44 in MSigDB transcription factor motif sets, through Pathway Commons

WDR44 has its expression controlled by CEBPA; EGR1; EGR2; EGR3; EGR4; FOXA1; FOXI1; FOXO4; MAFG; NRF1; SP1.